PFOCR Pathways 2023
Organism: Homo sapiens
Source: Enrichr
Each entry lists genes read from a pathway figure of a published paper.

## PMC3227927 F1
Genes: EGF, PTEN, TGFA, HBEGF, EGFR

## PMC6233178 F1
Genes: NLRP3, ATF6, ROS1, ATF4, ATF5

## PMC7916160 F2
Genes: IRS1, RHEB, PTEN, PDK1, EIF4E, MTOR

## PMC7864727 F1
Genes: FES, NCOA4, ACSL4, STEAP3, HSPB1, DPP4

## PMC7757049 F3
Genes: BMP4, CTNNB1, CDK4, FHL2, JAK1, LGR5, SKP2

## PMC7690808 F3
Genes: SMAD3, CD226, CD69, MTOR, TGFBR1

## PMC7827874 F4
Genes: CDH5, VWF, MMP2, CDH2, TIE1, MMP9

## PMC7809757 F1
Genes: AR, EDARADD, TRAF6, TAB2, EDAR

## PMC7327986 F5
Genes: NQO1, AR, HSF1, KEAP1, PTEN, EGFR

## PMC7230049 F1
Genes: VIT, MTRR, CBS, BHMT, CHDH, MTHFR, MTR, DHFR

## PMC7415419 F6
Genes: RHEB, TSC2, ULK1, TSC1, SIRT1, MTOR

## PMC6015534 F1
Genes: MEF2C, IHH, SOX9, HIF1A, RUNX3, ATF4, RUNX2

## PMC7830227 F1
Genes: LATS2, LATS1, TAFAZZIN, MST1, AJUBA

## PMC7935675 F1
Genes: ACE2, ACE, ADAM17, TMPRSS2, ATR

## PMC7429854 F8
Genes: TAFAZZIN, NRG1, HBEGF, EGFR, AQP4

## PMC7934064 F2
Genes: CXCL10, CHEK1, PARP1, CCL5, ATM, CGAS, HIF1A, ATR

## PMC7197376 F1
Genes: SOX2, CDK6, CDK4, MAK, HMGA2, CDK2

## PMC7597043 F1
Genes: BCR, CD40, SYK, BCL2, BTK, TP53, MMUT, MCL1

## PMC7599957 F1
Genes: FDPS, MVK, PMVK, KLHL27, MVD, LDLR, ACAT3, ACAT2

## PMC7139475 F2
Genes: GSK3B, BDNF, NLRP3, DCX, SIRT1, NGF, SGK1

## PMC7269988 F2
Genes: XBP1, TRAF2, ATF6, EIF2A, ATF4

## PMC8064670 F1
Genes: IRF4, OSM, PIM1, PDK1, RELB, JAK2

## PMC7775142 F5
Genes: CXCL10, ADAMTS5, IL1RN, CD2, IL6, CCL12, CCL2, TNF

## PMC7312739 F1
Genes: COPS5, MUC1, IFNG, BCL3, EGFR

## PMC7933988 F7
Genes: STAT3, MYC, NMI, TNF, MSC, JAK2

## PMC7719714 F1
Genes: PHC3, OGT, ME3, TRIM28, EZH2

## PMC7236745 F3
Genes: PCNA, CCNB1-PS, CCNB1, APC, CDK2, CDK1, MDM2, CCNO

## PMC7472693 F3
Genes: SHARPIN, AK1, TRAF6, AK2, UBE2V2, UBE2N

## PMC7308494 F1
Genes: TGFB1, RIPK3, NLRP3, MLKL, RIPK1, TLR4

## PMC3420349 F1
Genes: PCNA, BAX, ATM, ATR, MDM2

## PMC2743116 F1
Genes: NRAS, SPRED1, NF1, HRAS, BRAF, KRAS, GRB2, SOS1

## PMC6961090 F1
Genes: EGF, STAT3, TGFA, MTOR, JAK1, JAK2

## PMC7115204 F2
Genes: BMP4, MMP2, MSI1, RAC1, TGFA, NANOG, MTOR, LGR5

## PMC7507458 F2
Genes: LATS2, PLK4, RASSF1, LATS1, TAFAZZIN, MST1

## PMC7321795 F3
Genes: NFIX, GSK3B, PINK1, MEIS1, DNMT3B, YBX1, ACR

## PMC3140053 F1
Genes: CXCL12, IL10, IL6, CXCR4, STAT3, TNF, IL6ST

## PMC7840718 F3
Genes: GSK3B, PAK1, APC, WNT3A, LRP6, PRMT1

## PMC7226777 F1
Genes: CLK1, TUFT1, ID3, MYC, BAX, TSPO

## PMC3787240 F2
Genes: AR, CDK6, BCL2, BAX, PTEN, SFN, MTOR

## PMC6082390 F2
Genes: POMC, ARC, NPY, MC4R, AGRP

